# 0610009E02Rik

Organism: Mus musculus
Source: miEAA, NPInter mature

microRNAs (6):
mmu-miR-503-3p, mmu-miR-190b-5p, mmu-miR-190a-5p, mmu-miR-125a-3p, mmu-miR-145a-3p, mmu-miR-183-3p
